Organism: Homo sapiens
Source: KEA3, NetworKIN library
Content: substrates predicted by NetworKIN

Predicted substrates (397):
OPRM1, GSK3A, TJP2, ERC1, NHERF1, PPP2R1A, IRAK3, RAPGEF6, VIM, PARD6B, DAPP1, AKT3, PRKCG, AHR, ITPR3, CHUK, TRAF2, FOXO1, DKC1, CDH1, BCAR3, SNAP25, CEBPB, NCOA6, PARD6A,
SLC2A4, CARD11, ARHGAP5, AJUBA, GNAZ, VAV2, CEP170, ETHE1, HDAC2, RALBP1, CCND1, LPAR1, PRKCA, CASR, BAZ1A, UTRN, AATF, SPRY2, WWC1, IKBKG, VTN, ARHGDIA, ETFA, MAP3K7, IRS2,
MYC, TNFRSF1B, VCP, CSNK2A1, ANXA2, RGS19, PIP5K1B, BCL2, TNFRSF11A, CCKAR, VASP, PRKCQ, CD2AP, ROCK2, APC, GAPDH, ANKLE2, TLR4, FYB1, E2F1, RAPGEF2, SQSTM1, F11R, KNG1, MAP2,
NUCLEOLIN, NGFR, BLNK, RIMS1, ATXN2, CABP4, AKAP12, RHOQ, CDH5, DNAJC5, DYNLT1, IL1R2, KCNJ4, SOS1, ITGB2, TBL1XR1, PRKCZ, EGFR, CLDN1, PIK3CD, IKBKB, BTK, USP16, CLASRP, SYK,
MAPK1, IQGAP2, FPR2, IRAK1, ELMO1, SFRP2, DAB2, LTB4R, MAPK8, MAP1B, DOCK1, RIPK1, PIK3CG, PTPN1, EPS8, ADRA2A, PLK1, RASGRF2, PTEN, TFAP4, FHOD1, SIRPA, CDC37, PLG, NGEF,
PALS1, INSR, PTPN12, PLD1, TAB2, RPS6, ADRB2, BAD, PRKAG2, PIP4K2C, CEACAM1, ARHGEF6, HSPA8, CASP8, HDAC1, ARHGEF7, ACAP1, SPAG9, SMG1, TBC1D4, NTSR1, AURKA, STX1B, RAB4A, PPP3CA,
JAK1, RALA, STRADB, PRL, PRPF31, RHOBTB1, PDX1, CTNND1, STK11, SYT1, MAP2K5, BECN1, KIRREL1, CSK, IRS1, EIF2AK2, PRKCI, SOX9, OCLN, PAK2, SH3GL2, PLCD3, DOCK11, WDFY3, PRKD3,
MAPK3, RNF139, PARD3, ACTN4, FYN, TANK, ARHGEF17, FLT1, PRKCE, YES1, PLCB1, ARHGEF18, NOS3, DOCK10, VCL, SPTBN1, HNF4A, CLIP2, TJP1, CTNNB1, CDC42EP4, PIK3R5, JUP, TLR5, PPP1R13L,
VAMP3, GNAQ, CDH10, PSMA3, NPHS1, MYO3A, ITSN1, RSF1, RPS6KB1, RTN4, TRPV1, HERC2, PPP2R5A, BRAF, CSNK1E, EDNRA, MIS18BP1, GRIA1, FOXO3, SNAP23, FRS2, KCTD10, DES, PTK2B, MAP3K11,
NCOR2, SH3GL1, PLCB2, HSP90AA1, GDI1, CAV1, PPARA, SORCS3, PIK3CB, NOP56, CTNNA1, PTGS2, NECTIN4, FER, PLCB3, ADRA1B, GNA15, YWHAH, NOTCH2, EP300, NFKB2, DNAJA3, TJP3, TNIK, HES1,
YWHAB, LCOR, MAPK8IP3, RELA, ENAH, PIK3R1, IKZF1, CREBBP, EPHA4, ZCCHC8, EMD, SRGAP2, BDKRB2, CDC42EP1, CHAT, PPARGC1A, AGTR1, CCKBR, PRPH, GRIA2, CTTN, EPHA3, HTT, GIT2, MAP3K4,
VAMP2, P2RY2, NUMB, PEBP1, SLC39A3, DPYSL2, PDGFRA, PIP4K2A, TP53, FGF2, PRKAA2, GRIN2A, LLGL1, NFKBIA, EPB41L1, HRAS, MAP3K1, GABARAPL2, RUVBL2, GRIN2B, SLC18A3, GRID2, CFLAR, EXOC2, BRD8,
PSMA6, RIPK2, KHDRBS1, CUX1, GJA1, CD4, KIT, YWHAZ, PRKCD, TERT, SLC6A2, VANGL1, NLRP12, PXN, RAF1, PLD2, IL2RA, MARK1, MBP, NAMPT, STXBP3, LNPEP, NCOR1, PCYT1B, RPS6KB2,
AXIN2, RACGAP1, BAIAP2, PAK4, NFKBIE, EPHA2, PLEK, CREB1, GAB2, TNFAIP3, GNAI2, UPF3A, SLC2A2, ANXA1, PDPK1, L1CAM, RAB3A, GFAP, DNM2, ARHGAP21, AKT1, ILK, CCR7, LLGL2, CASP6,
MARCKS, MYOG, EPHA5, ERBB2, IQGAP1, TGFBR1, MAP3K8, CDCP1, NFATC2, IL1A, BCR, EZR, NPM1, KCNAB2, TRPC6, RRAGC, MYOD1, TICAM2, GPRC6A, PELI1, ECT2, RHOD, MAP2K1, AR, MINK1,
PRKAR2A, USP20, PRKCH, PIK3C2A, TYK2, EDAR, MAP3K2, AP2M1, TRAF1, AMOT, FARP2, MAVS, WIPF1, PIK3R2, BSN, TRPV6, CLIP1, S1PR1, MED12, PKN2, SRC, GRB14

Kinase: PKCiota (protein kinase C iota)
